Organism: Homo sapiens
Source: Enrichr library lncHUB lncRNA Co-Expression
Set type: genes whose expression correlates most with the named gene across public RNA-seq samples
Resource: https://amp.pharm.mssm.edu/lnchub/

Genes (100):
ADAM20, AGO3, ALMS1, ANKRD26, ANKRD36, ANKRD36B, ANKRD61, ASH1L, ATAD2B, ATXN1, BAZ2B, BDP1, BIRC6, BLTP1, BRWD1, BTBD18, C11orf65, CCDC7, CD160, CD200R1L, CDR1, CEP350, DDHD1, DGKH, DSPP,
FSIP2, GATAD2B, GCNT7, GDAP2, GJA9, GPR18, GPR52, HAPSTR1, HMBOX1, INO80D, INTS6, JMJD1C, KCNRG, KMT2C, LCOR, MAK, MBD5, MKLN1, MYSM1, N4BP2L2, NBPF19, NEBL, NFAT5, NOTCH2NLA, OCLM,
OR1L6, OR9A2, PBOV1, PHC3, POU5F2, PRSS48, RC3H1, RO60, SFT2D2, SHPRH, SLC9C1, SPATA31G1, SPDYE1, SPDYE16, SPDYE2, SPDYE2B, SPDYE5, SPDYE6, SUMO4, TAOK1, TAS2R13, TAS2R19, TAS2R20, TAS2R3, TAS2R30,
TAS2R31, TAS2R4, TAS2R46, TAS2R50, TET2, TNRC6B, TRIM13, TYW5, UBN2, USP34, USP45, VPS13B, WDPCP, WDR74, ZBED6, ZBTB37, ZNF407, ZNF451, ZNF460, ZNF519, ZNF678, ZNF782, ZNF81, ZNF891, ZNF91

Set: LINC01364
